Organism: Homo sapiens
Source: ChEA3 tissue library, ovary
Content: genes co-expressed with the factor in samples of this tissue

Co-expressed genes (300):
SLC25A52 OR4K7P DFFBP1 POLE PBX2P1 RPL36AP43 PMS2P4 METTL14 ZNF177 ARHGAP40 KRT18P51 CEACAMP9 OR7E159P AC005517.3 RP11-760D2.13 ZSWIM5P1 RP11-30P21.2 RP11-665E10.5 OR4A41P CTD-2014N11.2 VN1R76P RP11-395A23.1 MKNK2P1 RPL10AP1 RP11-629B11.4
GCSHP2 EFCAB14P1 OR7E89P ZPBP2 RP11-503N18.5 RP11-91J3.1 RP11-864G5.1 MTND5P35 OR5B3 TMEM196 RP11-1082I11.2 SKP1P3 TRAV1-1 XPO6P1 SPATA31D2P DPRXP3 OR4E2 MFSD1P1 SETP14 RP11-365D9.1 ZFRP1 AC004987.9 KLHL10 RP11-428G5.7 LINC00266-2P
CDC27P1 RPL23AP25 ANGEL2 CLDN18 SRPK2P1 RP11-688H10.1 RP11-64C12.3 SEPTIN14P19 HNRNPA1P49 MTCO2P11 PIGUP1 KCNK4 CTD-2381F24.1 OR6V1 TMEM207 OR7E116P RP11-23F23.3 FTH1P22 MED15P6 SH2D4A DNAJC8P1 UBE2V1P6 RP11-18M17.1 TMX2-CTNND1 ASCL3
WFDC11 SPANXN1 RAB39A RPL31P7 TRIM60P18 AC009963.5 OR14J1 STOX1 BCAS2P2 CTD-2158P22.1 RPL7AP26 ANKDD1B FABP2 AC105342.1 AKIRIN2 MTND1P28 DPH3P1 KRT8P31 RP11-369K16.1 AADAT ANKK1 ZNF10 CTD-2083E4.5 NDE1 H2AZP4
AE000660.4 AP000866.1 CDCA3 VPS54 TRAV8-3 RP11-175P13.3 MYT1 CNOT6LP1 P2RY10 SYNPR GAPDHP71 RP13-401N8.3 SCLY ZNF831 TMEM255A FAR1P1 DORIP1 ZFP37 SHISAL1 RIPPLY2 LDHBP2 RP11-776K3.1 RP5-1132H15.3 OR4A19P HDAC2
RPS10P3 SOCS2 DDX43P1 IL17RE RP11-1074O12.1 DYNLT2 CD33 MTND2P40 AC090602.2 SETP3 TRBV26OR9-2 MED17 VN1R81P BTBD10P1 HOXB9 MTND5P6 PTCH1 HOXC10 EIF2B1 SNAPC5 RP3-425P12.4 ATP6V0A4 RPL12P14 ZNF75BP HNRNPA1P43
HNRNPA3P11 KRABD2 AC092106.1 AC009963.6 LHX8 HYCC1 RFWD3 HNRNPA1P13 FERMT2 SCG3 HNRNPA1P52 SEPTIN14P12 RP11-481A20.10 PPATP1 NAP1L1P1 MMRN1 PRSS3P4 ARG2 TYW3 SP3P CDIN1 RPS4XP1 ZNF280A RAB41 AC006328.1
AC012005.2 AC023128.2 HGF RP11-42O15.2 CTA-415G2.2 RPL5P18 HNRNPCP8 CTAGE11P HNRNPA1P11 COX6CP8 MPHOSPH8 AL121657.4 SYPL2 RP11-18B3.3 FAM133CP HIGD1C RP11-310H4.6 THAP12P2 SPRY2 ZNF736P8Y CCSAP ENSAP2 IL6STP1 HNRNPA1P36 HNRNPA1P73
SETP22 AC126544.4 RP11-544O24.2 MTND4LP5 TYRP1 RP3-415N12.1 AC005776.1 RP11-5A11.2 HOXC6 NPM1P28 ZCCHC9 OR7E117P BTBD10P2 OR4A14P RP11-204E4.4 RP11-317B7.2 RPS13P2 LRR1 RP11-332O19.2 BNIP3P29 CSMD2 MTND1P34 SSR4P1 HNRNPA1P37 RP11-2G17.1
RP11-257I8.1 MTCO3P17 PRR16 AGGF1P3 GPX1P2 HSPA14 CBX3P5 RP11-557F20.2 TNIK CD300LD RP3-499B10.3 RPL31P58 HNRNPKP3 RP11-729L2.2 TMA16P2 STXBP1 RPL17P26 LBX1 MRPS31 NUDT11 TERF1P1 AC093106.4 RP13-93L13.1 RP11-834C11.12 RPL12P4
RP11-56B16.2 FARSBP1 RMI1 CTD-2160D9.1 SETP11 GSX2 SGCZ MTA3 ITM2BP1 ETF1P1 AC138517.6 ACAT1 RP11-288K12.1 SLC9B2 DDX43P3 RP11-484D2.3 POLR3C AP000648.6 RPL17P20 RP11-107K17.2 UBA5 MTND4P13 RP11-478B9.3 NPAS1 HBQ1
AC007326.9 DDR2 LRRC39 RPL5P17 RHOXF2B RPL21P32 TMX2P1 ZNF849P RP11-69L16.6 TOMM20L LSMEM1 AC079248.1 RP11-102M11.1 ESF1 HSP90B3P RPS3AP46 PNN AC004019.10 GSTM3P1 HORMAD1 SHANK1 PFN1P2 HNRNPDP1 RBP7 RP11-432B6.3

Transcription factor: HOXC8 (homeobox C8)
